Organism: Drosophila melanogaster
Source: Gene Ontology annotations
Aspect: biological process
Evidence codes: IC inferred by curator; IGI genetic interaction; IMP mutant phenotype

Genes annotated directly (4):
- Roc1a (Regulator of cullins 1a): involved in, IC PMID:30308158
- EloC (Elongin C): involved in, IGI with EloB PMID:30308158
- Cul2 (Cullin 2): involved in, IMP PMID:30308158
- EloB (Elongin B): involved in, IMP PMID:30308158

Further genes annotated to more specific terms (27):
- AP-1-2beta (Adaptor Protein complex 1/2, beta subunit)
- Arf4 (ADP ribosylation factor 4)
- lt (light)
- Mvb12 (Multivesicular body subunit 12)
- Mvl (Malvolio)
- Rab10 (Rab10)
- Rab11 (Rab11)
- Rab14 (Rab14)
- Rab2 (Rab2)
- Rab26 (Rab26)
- Rab3 (Rab3)
- Rab30 (Rab30)
- Rab35 (Rab35)
- Rab5 (Rab5)
- Rab7 (Rab7)
- Rab8 (Rab8)
- Rack1 (Receptor of activated protein kinase C 1)
- sau (sauron)
- Sec10 (Secretory 10)
- Sec8 (Secretory 8)
- shi (shibire)
- shrb (shrub)
- TSG101 (Tumor susceptibility gene 101)
- Vps11 (Vacuolar protein sorting 11)
- Vps29 (Vacuolar protein sorting 29)
- Vps4 (Vacuolar protein sorting 4)
- Vps60 (Vacuolar protein sorting 60)

GO term: viral process
A multi-organism process in which a virus is a participant. The other participant is the host. Includes infection of a host cell, replication of the viral genome, and assembly of progeny virus particles. In some cases the viral genetic material may integrate into the host genome and only subsequently, under particular circumstances, 'complete' its life cycle.
Identifier: GO:0016032
Synonyms: virus process
Parent terms: is a biological_process
Child terms with annotated genes: viral life cycle (26); virion assembly (1); virus maturation (1); viral gene expression (1); viral translation (1); viral budding (1); IRES-dependent viral translational initiation (1)
